# Nucleic acid: binding: other

Organism: Caenorhabditis elegans
Source: WormCat

Genes (93):
- vms-1 (tRNA endonuclease vms-1)
- gei-3 (HMG box domain-containing protein)
- bed-3 (Zinc finger BED domain-containing protein 3)
- ZK1320.7 (G patch domain and ankyrin repeat-containing protein 1 homolog)
- phm-2 (Pharyngeal muscle protein 2)
- F59B2.14 (C2H2-type domain-containing protein)
- egrh-2 (C2H2-type domain-containing protein)
- cfp-1 (CXXC-type zinc finger protein 1)
- dvc-1 (DNA-dependent metalloprotease dvc-1)
- Y37H2A.1 (Deoxyribonuclease TATDN2)
- attf-3 (C2H2-type domain-containing protein)
- Y51H4A.13 (RNase NYN domain-containing protein)
- gkow-1 (G-patch domain and KOW motifs-containing protein homolog 1)
- F26E4.4 (DNA-directed RNA polymerase III subunit RPC4)
- T21E8.5 (DHC_N1 domain-containing protein)
- baz-2 (Bromodomain adjacent to zinc finger domain protein 2)
- F40F12.9 (CCHC-type domain-containing protein)
- ZK616.1 (RRM domain-containing protein)
- bed-2 (BED-type domain-containing protein)
- fubl-2 (K Homology domain-containing protein)
- C17G10.13 (THAP-type domain-containing protein)
- nrd-1 (CID domain-containing protein)
- fubl-3 (K Homology domain-containing protein)
- bro-1 (Core-binding factor subunit beta homolog bro-1)
- phf-10 (PHD finger protein 10;PHD-type domain-containing protein)
- nabp-1 (GTP_EFTU_D2 domain-containing protein;OB domain-containing protein)
- K07B1.7 (G-patch domain-containing protein)
- H35N09.2 (RRM domain-containing protein)
- mbd-2 (Methyl-CpG binding protein 2/3 C-terminal domain-containing protein)
- B0310.2 (C2H2-type domain-containing protein;Putative zinc finger protein B0310.2)
- B0280.17 (K Homology domain-containing protein)
- R05D3.8 (Putative RNA-binding protein R05D3.8)
- Y53G8AM.8 (HTH CENPB-type domain-containing protein)
- F41B5.1 (BED-type domain-containing protein)
- C34C6.3 (EGF-like domain-containing protein)
- Y59E9AL.36 (RRM domain-containing protein)
- bed-1 (BED-type domain-containing protein)
- K04G2.7 (HTH CENPB-type domain-containing protein)
- tdp-1 (Tar DNA-binding protein homolog 1)
- attf-5 (AT hook Transcription Factor family)
- zyx-1 (Zyxin)
- C16C8.16 (Ubiquitin-like domain-containing protein)
- ldb-1 (LIM domain-binding protein 1;LIM interaction domain-containing protein)
- fubl-1 (K Homology domain-containing protein)
- F58D12.5 (C2H2-type domain-containing protein)
- ZC190.4 (SAM domain-containing protein)
- attf-4 (AT hook-containing protein attf-4)
- attf-6 (AT hook Transcription Factor family)
- F35C5.3 (Flocculation protein FLO11-like)
- F33E11.2 ('chromo' domain containing protein;Mediator complex subunit 6)
- syd-9 (Zinc finger protein syd-9)
- B0545.4 (HAT C-terminal dimerization domain-containing protein)
- gpch-1 (G patch domain-containing protein 1 homolog)
- R06C1.4 (RRM domain-containing protein)
- athp-2 (Bromodomain adjacent to zinc finger domain protein 1A)
- F07D3.3 (RRM domain-containing protein)
- K02F6.1 (CCHC-type domain-containing protein)
- nono-1 (NOPS domain-containing protein;RRM domain-containing protein)
- F56B3.9 (C2H2-type domain-containing protein)
- F28H6.4 (SPK domain-containing protein)
- tag-65 (CID domain-containing protein)
- Y46G5A.18 (R3H-associated N-terminal domain-containing protein)
- athp-3 (Zinc finger PHD-type domain-containing protein)
- sqd-1 (RRM domain-containing protein)
- cus-2 (17S U2 SnRNP complex component HTATSF1)
- B0019.2 (SPK domain-containing protein)
- T04H1.5 (G patch domain-containing protein 11)
- EEED8.4 (Putative RNA-binding protein EEED8.4)
- baf-1 (Barrier-to-autointegration factor 1)
- szy-5 (C2H2-type domain-containing protein)
- ess-2 (Splicing factor ESS-2)
- D2092.10 (C2H2-type domain-containing protein)
- bra-1 (MYND-type domain-containing protein)
- lnp-1 (Endoplasmic reticulum junction formation protein lunapark;Endoplasmic reticulum junction formation protein lunapark-1)
- K04F10.1 (AXH domain-containing protein)
- Y24D9B.1 (RNase NYN domain-containing protein)
- Y97E10AR.8 (ARID domain-containing protein)
- mxt-1 (Eukaryotic translation initiation factor 4E-binding protein Mextli homolog)
- Y62E10A.24 (Ribonuclease P protein subunit p20)
- attf-2 (AT hook Transcription Factor family)
- C09F5.3 (Putative zinc finger protein C09F5.3)
- EEED8.12 (Putative RNA-binding protein EEED8.12)
- nucl-1 (Nucleolin homolog 1)
- dxbp-1 (DNA/RNA-binding protein Kin17 WH-like domain-containing protein)
- C34H4.5 (C2H2-type domain-containing protein)
- tag-229 (Hemimethylated DNA-binding domain-containing protein)
- bnc-1 (Basonuclin zinc finger protein homolog)
- ZK121.2 (R3H domain-containing protein)
- Y59E9AR.2 (RNase NYN domain-containing protein)
- F37D6.3 (BED-type domain-containing protein)
- Y79H2A.4 (RRM domain-containing protein)
- F10E7.11 (ELM2 domain-containing protein)
- stip-1 (Septin and tuftelin-interacting protein 1 homolog;Tuftelin interacting protein N-terminal domain-containing protein)
